SMARCC2
Homo sapiens, Enrichr library Transcription Factor PPIs

Set type: proteins that physically interact with the named protein or belong to its complex

Genes (114):
TERF1 BCL7B CUL3 SP1 DPF2 GLI1 PHYHIP SAP18 POLR2C GSK3B BRCA1 AKT1 SRRM1 CDK8 CHD7 ING1 SOX2 PCLAF ARRB2 KPNA2 RPS6KA3 SIN3A GATA1 MAP1LC3A ALL1
GABARAPL2 NOVA1 CAD TAF6 SNRPA1 UBC REST TOPORS PEX14 POU5F1 CDK1 RCOR1 TFAP4 SMARCA2 ACTB ELAVL1 NCOR1 RAB1B RELB AICDA STAT2 TERF2IP BRD7 EMD KLF1
SMAD2 ADNP ING2 HDAC2 CHD3 MAP3K3 SMARCE1 RUVBL1 ATXN1 TAT SMARCD1 BANF1 HSP90B1 ITCH CREBBP ATR TAF13 TSG101 ESR1 PHF10 MCPH1 BAZ1B NOTCH1 MAPK8 SMARCA5
SIRT7 ARID1B ACTL6A SART1 GRB2 FOXP3 SMARCAD1 KDM5B TOP2B EPAS1 PBRM1 SIX1 ATM NCSTN TFCP2L1 EYA1 PSAP ESR2 SRGAP3 RBM14 SMAD3 CARM1 SMARCD3 SMARCA4 ARID1A
ITSN1 SMARCB1 MYC RELA NFE2L2 SUMO2 ARID2 POLR2A HDAC1 RUNX1 CSNK2A1 SMARCC1 SMARCD2 SMARCA1
